Organism: Aspergillus nidulans FGSC A4
Source: Gene Ontology annotations
Aspect: molecular function
Evidence codes: IBA biological aspect of ancestor

Genes annotated directly (2):
- ANIA_00360 (SWIB/MDM2 domain protein): enables, IBA
- ANIA_01842 (uncharacterized protein): enables, IBA

GO term: RNA polymerase I cis-regulatory region sequence-specific DNA binding
Binding to a specific upstream regulatory DNA sequence (transcription factor recognition sequence or binding site) located in cis relative to the transcription start site (i.e., on the same strand of DNA) of a gene transcribed by RNA polymerase I. RNA polymerase I elements are referred to either enhancers or upstream control element (UCE, or alternately referred to as the upstream element).
Identifier: GO:0001165
Parent terms: is a RNA polymerase I transcription regulatory region sequence-specific DNA binding
